liver disease
Homo sapiens, DISEASES (Jensen lab), knowledge channel; confidence from 1 to 5

Pathological processes of the LIVER.

Identifier: DOID:409
Synonyms: disorder of liver; hepatic disorder; liver diseases; Liver Dysfunction; Liver Dysfunctions
Parent terms: is a endocrine system disease; is a hepatobiliary disease
Child terms with annotated genes: mitochondrial DNA depletion syndrome 6 (1); alpha 1-antitrypsin deficiency (1); intrahepatic cholestasis (23); hepatic vascular disease (1); glycogen storage disease VI (1); liver cirrhosis (1); Wilson disease (2); Hepatic Insufficiency (2); Zellweger syndrome (13); steatotic liver disease (6)

Genes annotated directly: confidence 5, MedlinePlus (9):
ABCA2 APOC3 GCKR JAG1 MBOAT7 NOTCH2 PNPLA3 TM6SF2 TRIB1

Further genes annotated to more specific terms (42):
- ABCB11 (ATP binding cassette subfamily B member 11)
- ABCB4 (ATP binding cassette subfamily B member 4)
- ABCC2 (ATP binding cassette subfamily C member 2)
- AKR1D1 (aldo-keto reductase family 1 member D1)
- AMACR (alpha-methylacyl-CoA racemase)
- ATP7B (ATPase copper transporting beta)
- ATP8B1 (ATPase phospholipid transporting 8B1)
- CYP7B1 (cytochrome P450 family 7 subfamily B member 1)
- DGUOK (deoxyguanosine kinase)
- GFM1 (G elongation factor mitochondrial 1)
- HSD3B7 (hydroxy-delta-5-steroid dehydrogenase, 3 beta- and steroid delta-isomerase 7)
- KIF12 (kinesin family member 12)
- MPV17 (mitochondrial inner membrane protein MPV17)
- MYO5B (myosin VB)
- NR1H4 (nuclear receptor subfamily 1 group H member 4)
- PEX1 (peroxisomal biogenesis factor 1)
- PEX10 (peroxisomal biogenesis factor 10)
- PEX11B (peroxisomal biogenesis factor 11 beta)
- PEX12 (peroxisomal biogenesis factor 12)
- PEX13 (peroxisomal biogenesis factor 13)
- PEX14 (peroxisomal biogenesis factor 14)
- PEX16 (peroxisomal biogenesis factor 16)
- PEX19 (peroxisomal biogenesis factor 19)
- PEX2 (peroxisomal biogenesis factor 2)
- PEX26 (peroxisomal biogenesis factor 26)
- PEX3 (peroxisomal biogenesis factor 3)
- PEX5 (peroxisomal biogenesis factor 5)
- PEX6 (peroxisomal biogenesis factor 6)
- POLG (DNA polymerase gamma, catalytic subunit)
- PRNP (prion protein (Kanno blood group))
- PSKH1 (protein serine kinase H1)
- PYGL (glycogen phosphorylase L)
- SEMA7A (semaphorin 7A (JohnMiltonHagen blood group))
- SERPINA1 (serpin family A member 1)
- SLC25A13 (solute carrier family 25 member 13)
- SLC51A (solute carrier family 51 member A)
- SP110 (SP110 nuclear body protein)
- TJP2 (tight junction protein 2)
- USP53 (ubiquitin specific peptidase 53)
- VPS33B (VPS33B late endosome and lysosome associated)
- VPS50 (VPS50 subunit of EARP/GARPII complex)
- ZFYVE19 (zinc finger FYVE-type containing 19)
